Organism: Homo sapiens
Source: MSigDB 2026.2.Hs, GO biological process

Members (8):
NUP133 RAE1 PCID2 NUP98 NUP107 NUP160 NUP155 LDB1

Set: GOBP_TRANSCRIPTION_DEPENDENT_TETHERING_OF_RNA_POLYMERASE_II_GENE_DNA_AT_NUCLEAR_PERIPHERY
transcription-dependent tethering of RNA polymerase II gene DNA at nuclear periphery
Exact source: GO:0000972
